# Delayed Puberty

Organism: Homo sapiens
Source: Rat Genome Database disease ontology annotations
Evidence codes: EXP inferred from experiment; IAGP association of genotype and phenotype

The lack of development of SEXUAL MATURATION in boys and girls at a chronological age that is 2.5 standard deviations above the mean age at onset of PUBERTY in a population. Delayed puberty can be classified by defects in the hypothalamic LHRH pulse generator, the PITUITARY GLAND, or the GONADS. These patients will undergo spontaneous but delayed puberty whereas patients with SEXUAL INFANTILISM will not.

Genes annotated directly (52):
- ABCB4 (ATP binding cassette subfamily B member 4): IAGP from ClinVar PMID:17726488
- ANOS1 (anosmin 1): IAGP from ClinVar PMID:11297579
- APC (APC regulator of Wnt signaling pathway): IAGP from ClinVar PMID:1316610
- ARSL (arylsulfatase L): IAGP from ClinVar PMID:17576681
- ATP7B (ATPase copper transporting beta): IAGP from ClinVar PMID:18373411
- BRAF (B-Raf proto-oncogene, serine/threonine kinase): IAGP from ClinVar PMID:17704260; IAGP from ClinVar PMID:25741868
- BRCA2 (BRCA2 DNA repair associated): IAGP from ClinVar PMID:10882858
- BSCL2 (BSCL2 lipid droplet biogenesis associated, seipin): EXP from CTD PMID:25462787
- CHD7 (chromodomain helicase DNA binding protein 7): IAGP from ClinVar PMID:16400610
- CHRNA1 (cholinergic receptor nicotinic alpha 1 subunit): IAGP from ClinVar PMID:25741868
- CRH (corticotropin releasing hormone): EXP from CTD PMID:20002962
- CYP17A1 (cytochrome P450 family 17 subfamily A member 1): IAGP from ClinVar PMID:10720067
- EXT2 (exostosin glycosyltransferase 2): IAGP from ClinVar PMID:25741868
- FBN2 (fibrillin 2): IAGP from ClinVar PMID:28492532
- FGF8 (fibroblast growth factor 8): IAGP from ClinVar PMID:25741868
- FGFR1 (fibroblast growth factor receptor 1): IAGP from ClinVar; IAGP from ClinVar PMID:12627230; IAGP from ClinVar PMID:25636053; 1 more
- FOXA2 (forkhead box A2): IAGP from ClinVar PMID:25741868
- GGCX (gamma-glutamyl carboxylase): IAGP from ClinVar PMID:18800149
- GJB2 (gap junction protein beta 2): IAGP from ClinVar PMID:10376574
- GNAS (GNAS complex locus): IAGP from ClinVar PMID:25741868
- GNRHR (gonadotropin releasing hormone receptor): IAGP from ClinVar PMID:25636053
- GPHN (gephyrin): IAGP from ClinVar PMID:28492532
- H1-4 (H1.4 linker histone, cluster member): IAGP from ClinVar PMID:23945933
- IGFALS (insulin like growth factor binding protein acid labile subunit): EXP from CTD PMID:14762184
- IL17RD (interleukin 17 receptor D): IAGP from ClinVar PMID:25636053
- IL1RAPL1 (interleukin 1 receptor accessory protein like 1): IAGP from ClinVar PMID:25741868
- KISS1 (KiSS-1 metastasis suppressor): EXP from CTD PMID:21527035
- KISS1R (KISS1 receptor): EXP from CTD PMID:21527035
- KRAS (KRas proto-oncogene, GTPase): IAGP from ClinVar; IAGP from ClinVar PMID:16474405
- LEPR (leptin receptor): EXP from CTD PMID:17229951
- LHB (luteinizing hormone subunit beta): EXP from CTD PMID:15602022
- LRSAM1 (leucine rich repeat and sterile alpha motif containing 1): IAGP from ClinVar PMID:25741868
- MPO (myeloperoxidase): IAGP from ClinVar PMID:15108282
- MT-CO1 (mitochondrially encoded cytochrome c oxidase I): IAGP from ClinVar PMID:15647368
- MT-TE (mitochondrially encoded tRNA glutamic acid): IAGP from ClinVar PMID:28027978
- MYRF (myelin regulatory factor): IAGP from ClinVar PMID:25741868
- NF1 (neurofibromin 1): IAGP from ClinVar PMID:10678181
- NLRP3 (NLR family pyrin domain containing 3): IAGP from ClinVar PMID:11687797
- NR5A1 (nuclear receptor subfamily 5 group A member 1): IAGP from ClinVar PMID:25741868
- PTPN11 (protein tyrosine phosphatase non-receptor type 11): IAGP from ClinVar PMID:11704759
- SCN4A (sodium voltage-gated channel alpha subunit 4): IAGP from ClinVar PMID:1310898
- SEMA3A (semaphorin 3A): IAGP from ClinVar PMID:25636053
- SETD5 (SET domain containing 5): IAGP from ClinVar PMID:28492532
- SLC39A13 (solute carrier family 39 member 13): IAGP from ClinVar PMID:28492532
- SPOP (speckle type BTB/POZ protein): IAGP from ClinVar PMID:25741868
- STK11 (serine/threonine kinase 11): IAGP from ClinVar PMID:25741868
- TAB2 (TGF-beta activated kinase 1 (MAP3K7) binding protein 2): IAGP from ClinVar PMID:25741868
- TAC3 (tachykinin precursor 3): IAGP from ClinVar PMID:25636053
- TACR3 (tachykinin receptor 3): IAGP from ClinVar PMID:25636053
- VPS13B (vacuolar protein sorting 13 homolog B): IAGP from ClinVar PMID:15141358
- WBP11 (WW domain binding protein 11): IAGP from ClinVar PMID:25741868
- ZBTB20 (zinc finger and BTB domain containing 20): IAGP from ClinVar PMID:25741868

Genes annotated directly: IAGP from ClinVar (4):
PDX1 KIF5B DYRK1A ASH1L

Further genes annotated to more specific terms (2):
LGR4 SEMA6A

Identifier: DOID:9001239
Parent terms: is a gonadal disease
Child terms with annotated genes: Self-Limited Delayed Puberty (2)
